ICD10:E70
Homo sapiens, DISEASES (Jensen lab), knowledge channel; confidence from 1 to 5

Genes annotated directly (4):
- GCH1 (GTP cyclohydrolase 1): confidence 4, UniProtKB-KW
- PAH (phenylalanine hydroxylase): confidence 5, MedlinePlus | confidence 4, UniProtKB-KW
- PTS (6-pyruvoyltetrahydropterin synthase): confidence 4, UniProtKB-KW
- QDPR (quinoid dihydropteridine reductase): confidence 4, UniProtKB-KW

Genes annotated directly: confidence 5, MedlinePlus (11):
- DCT (dopachrome tautomerase)
- GPR143 (G protein-coupled receptor 143)
- HAL (histidine ammonia-lyase)
- HGD (homogentisate 1,2-dioxygenase)
- LRMDA (leucine rich melanocyte differentiation associated)
- MC1R (melanocortin 1 receptor)
- OCA2 (OCA2 melanosomal transmembrane protein)
- SLC24A5 (solute carrier family 24 member 5)
- SLC45A2 (solute carrier family 45 member 2)
- TYR (tyrosinase)
- TYRP1 (tyrosinase related protein 1)
